Organism: Homo sapiens
Source: DISEASES (Jensen lab), knowledge channel; confidence from 1 to 5

Genes annotated directly: confidence 5, MedlinePlus (5):
- MCEE (methylmalonyl-CoA epimerase)
- MMADHC (metabolism of cobalamin associated D)
- MMUT (methylmalonyl-CoA mutase)
- MMAA (metabolism of cobalamin associated A)
- MMAB (metabolism of cobalamin associated B)

Term: methylmalonic acidemia
An organic acidemia that involves an accumulation of methylmalonic acid in the blood.
Identifier: DOID:14749
Synonyms: isolated methylmalonic acidemia; methylmalonic aciduria; methylmalonicaciduria due to methylmalonic CoA mutase deficiency
Parent terms: is a organic acidemia
